PMC5189935-pmed.1002201.s013.xlsx-HR-HER2- Deletion-15Q22 31 ERBB2
Homo sapiens, Enrichr library Rummagene kinases

Study: PMC5189935
Set type: gene sets mined from supplementary tables of open-access papers
Resource: https://rummagene.com/

Genes (527):
IREB2, TIPIN, SLCO3A1, LRRC57, TP53BP1, SLTM, GABPB1, CIB1, OR4N2, RASL12, NIPA2, RAMACL, MAPKBP1, ANP32A, CRABP1, CTXN2, DTWD1, LCTL, RTF1, KLHL25, TUBGCP4, RPAP1, HIGD2B, MKRN3, PARP16,
ALDH1A2, THBS1, ADAMTS7, AP3S2, SHC4, RPL4, GALK2, ABHD17C, SNUPN, STARD9, UBAP1L, PKM, SCG3, MYO5A, SPESP1, TMOD2, MFAP1, SLC12A1, CKMT1A, DISP2, MORF4L1, PAK6, HACD3, PIGB, OR4N4,
HCN4, NRG4, MRPL46, MRPS11, CTSH, ZSCAN29, BCL2A1, SPINT1, ASB7, AP3B2, GCOM1, LPCAT4, RAB8B, GNB5, OR4N4C, CDAN1, NPTN, PCSK6, OTUD7A, TTBK2, SLC28A2, ZNF770, CCPG1, TJP1, MFGE8,
COPS2, IDH3A, RAD51, THSD4, TMEM62, DNAAF4, PYGO1, CFAP161, IL16, FANCI, LEO1, LDHAL6B, CSPG4, AGBL1, CHSY1, GDPGP1, GATM, UNC13C, PPCDC, PEAK1, APBA2, SPPL2A, MINDY2, SPTBN5, ZNF106,
NOP10, SLC24A1, OR4F6, TM6SF1, PDIA3, OR4M2B, REC114, PLEKHO2, NEIL1, IDH2, LINS1, ST8SIA2, UBE2Q2, TARS3, IGF1R, CHRNA3, GCNT3, OIP5, CTDSPL2, HYPK, PTPN9, CEMIP, RMDN3, TLE3, SLC51B,
LINGO1, MTMR10, WHAMM, PSTPIP1, TCF12, DUOX2, EMC4, CYFIP1, ALPK3, ISG20, CD276, TSLIG3B, SEMA7A, SNAP23, UBL7, PLA2G4B, MGA, OR4M1, C2CD4A, BLOC1S6, MEX3B, FEM1B, RPS27L, SNX22, PLIN1,
ARPIN, ZNF710, HDGFL3, KIF7, LARP6, SLC27A2, MAP1A, SPATS1, SEMA4B, ISLR2, TICRR, ADAM10, AEN, ZWILCH, SLC28A1, FES, UACA, RPP25, DPH6, ITGA11, B2M, BNIP2, SKIC8, SERINC4, NGRN,
GANC, CHRNA7, ANKRD63, BTBD1, RAMAC, PPP1R14D, SRP14, MTERF1, TMOD3, CCDC9B, FBN1, SHF, SH2D7, NUSAP1, LDHAL6A, EPB42, RGMA, EID1, ETFA, FAM227B, JMJD7-PLA2G4B, ULK3, CLK3, PRTG, KNSTRN,
SCAPER, ATP10A, PPIP5K1, KNL1, USP8, ANPEP, FAN1, NR2E3, TMEM202, RAB11A, HAUS2, DNAJC17, IGDCC4, TMEM266, TMED3, SAXO2, SMAD6, WDR76, DUOX1, VPS18, PDCD7, TERB2, ARIH1, KBTBD13, ADAMTSL3,
ZNF592, TTC23, MAN2A2, COX5A, STRCP1, CDIN1, OR4F15, MCTP2, SNX1, MTHFS, PPIB, BLM, PDE8A, TYRO3, EDC3, BUB1B, NR2F2, PLA2G4D, TLN2, GABRA5, PLCB2, OCA2, PCLAF, CYP1A1, ANKDD1A,
CKMT1B, SNURF, CIAO2A, CCNB2, CORO2B, PIAS1, CHAC1, SKOR1, MAPDA, CPEB1, MINAR1, ARID3B, SEMA6D, GABRB3, CHRNB4, MYO1E, IMP3, GLDN, STRC, ADPGK, LYSMD2, OAZ2, DMXL2, NDUFAF1, SNRPN,
SIN3A, PEX11A, CILP, RHCG, IVD, SENP8, SORD, RAB27A, KIF23, INSYN1, NDN, MESP1, HDDC3, AVEN, NIPA1, NMB, ATOSA, TMCO5A, SERF2, CHRM5, HMG20A, CATSPER2, LCMT2, HERC2, CHRFAM7A,
ICE2, USP50, USP3, MTFMT, ACSBG1, ATP8B4, MEGF11, ABHD2, AAGAB, EMC7, SLC30A4, GCHFR, GRAMD2A, TRPM1, MAP2K1, APH1B, POLR2M, GPR176, FBXO22, RBPMS2, BCL2L10, CRTC3, PATL2, DPP8, JMJD7,
ZNF609, CAPN3, LRRK1, MNS1, ARHGAP11A, CELF6, C2CD4B, ZNF280D, AKAP13, GABRG3, RPS17, AP4E1, GREM1, RCN2, GOLM2, DUOXA2, CALML4, TRIM69, FMN1, DET1, ALDH1A3, DNAJA4, LMAN1L, ZFAND6, TTLL13,
CSNK1G1, IQGAP1, SECISBP2L, RASGRP1, FSD2, RASGRF1, CLN6, NUTM1, MAN2C1, CERS3, PRC1, ISLR, PLA2G4F, ANKRD34C, GTF2A2, PSMA4, CHRNA5, ANP32CP, FAM219B, KLF13, SPG21, EIF3J, CGNL1, PML, RHOV,
SELENOS, AQR, RNF111, UBE3A, MYO5C, LTK, TLNRD1, FAH, CCDC33, BBS4, FSIP1, RPLP1, HYKK, HEXA, CHD2, MEIS2, CA12, SNAPC5, PIF1, ITPKA, CYP19A1, DAPK2, GJD2, HAPLN3, CCDC32,
VPS13C, NEDD4, TUBGCP5, EHD4, ARPP19, STARD5, ELL3, RYR3, ACTC1, HDC, CLPX, SLC12A6, CEP152, DIS3L, TPM1, MPI, TBC1D2B, HERC1, WDR72, SLC24A5, MYO9A, ZFYVE19, MESD, FAM174B, SPG11,
MAPK6, ONECUT1, LYSMD4, IQCH, UNC45A, OR4M2, FAM81A, CYP11A1, ADAMTS17, SCAMP5, SCG5, TGM7, FRMD5, FURIN, TBC1D21, PGPEP1L, TRPM7, STRA6, RLBP1, DLL4, SEC11A, LACTB, CYP1A2, NEO1, ARNT2,
INTS14, SMAD3, BUB1B-PAK6, LRRC28, MAGEL2, MESP2, NTRK3, SNRPA1, LRRC49, EIF2AK4, SPRED1, LIPC, VPS39, ISL2, PAQR5, POLG, TMC3, NSMCE3, MEF2A, DENND4A, DUOXA1, RPUSD2, FBXL22, HIGD2A, VPS33B,
CCNDBP1, TMEM87A, ANXA2, CHST14, SQOR, LOXL1, RCCD1, INO80, TIPE3, ENTREP2, STOML1, SH3GL3, CSK, UBR1, KATNBL1, TRIP4, EXD1, SCAMP2, HOMER2, MAP2K5, SV2B, WDR73, ARRDC4, BAHD1, ACAN,
TSPAN3, ZSCAN2, RORA, DUT, GLCE, SNX33, RSL24D1, AQP9, FGF7, FOXB1, RFX7, PLA2G4E, CPLX3, IGDCC3, BNC1, ANXA2P2, TEX9, COMMD4, BMF, TM2D3, TGM5, WDR93, SYNM, PARP6, PHGR1,
CIB2, MYZAP
